# T-helper 17 cell lineage commitment

Organism: Homo sapiens
Source: Harmonizome dataset GO Biological Process Annotations 2023
Set type: biological process
Association: gene-biological process associations from curated gene annotations
Measurement: association by literature curation

The process in which a CD4-positive, alpha-beta T cell becomes committed to becoming a T-helper 17 cell, a CD4-positive, alpha-beta T cell with the phenotype RORgamma-t-positive that produces IL-17. (Gene Ontology, GO_0072540)

Genes (8):
- BATF (basic leucine zipper ATF-like transcription factor)
- IL6 (interleukin 6)
- IRF4 (interferon regulatory factor 4)
- JAK1 (Janus kinase 1)
- LY9 (lymphocyte antigen 9)
- SLAMF6 (SLAM family member 6)
- SOCS3 (suppressor of cytokine signaling 3)
- STAT3 (signal transducer and activator of transcription 3)

Link: http://amigo.geneontology.org/amigo/term/GO_0072540
